Organism: Xenopus tropicalis
Source: Gene Ontology annotations
Aspect: biological process
Evidence codes: IBA biological aspect of ancestor

Genes annotated directly (1):
- tcta (T cell leukemia translocation altered): involved in, IBA

GO term: osteoclast fusion
The plasma membrane fusion process that results in fusion of mononuclear osteoclasts to form a multinuclear osteoclast.
Identifier: GO:0072675
Parent terms: is a syncytium formation by cell-cell fusion; part of multinuclear osteoclast differentiation
